Galloway-Mowat syndrome 2
Rattus norvegicus, Alliance of Genome Resources disease annotations

A Galloway-Mowat syndrome that has material basis in hemizygous mutation in the LAGE3 gene on chromosome Xq28.

Identifier: DOID:0080244
Synonyms: Galloway-Mowat syndrome 2, X-linked; GAMOS2; LAGE3-RELATED CONDITION
Parent terms: is a X-linked recessive disease; is a Galloway-Mowat syndrome
Evidence codes: IEA electronic annotation

Associated genes (4):
- Ctag2 (cancer/testis antigen 2): implicated via orthology, IEA based on LAGE3 (Hsa)
- Ctag2l1 (cancer/testis antigen 2 like 1): implicated via orthology, IEA based on LAGE3 (Hsa)
- Ctag2l2 (cancer/testis antigen 2 like 2): implicated via orthology, IEA based on LAGE3 (Hsa)
- Lage3 (L antigen family, member 3): implicated via orthology, IEA based on LAGE3 (Hsa)
